Gene list: Activation of NMDA receptor upon glutamate binding and postsynaptic events
Species: Homo sapiens
Database: Harmonizome dataset Reactome Pathways
Link: http://www.reactome.org/PathwayBrowser/#/R-HSA-442755
Set type: pathway
Association: protein-pathway associations from curated pathways
Measurement: association by literature curation

Genes (39):
- PDPK1 (3-phosphoinositide dependent protein kinase 1)
- DLG4 (discs large MAGUK scaffold protein 4)
- RRAS (RAS related)
- RPS6KA2 (ribosomal protein S6 kinase A2)
- PRKACA (protein kinase cAMP-activated catalytic subunit alpha)
- CREB1 (cAMP responsive element binding protein 1)
- PRKACB (protein kinase cAMP-activated catalytic subunit beta)
- GRIN2B (glutamate ionotropic receptor NMDA type subunit 2B)
- GRIA1 (glutamate ionotropic receptor AMPA type subunit 1)
- PRKACG (protein kinase cAMP-activated catalytic subunit gamma)
- CAMK2G (calcium/calmodulin dependent protein kinase II gamma)
- CAMK2B (calcium/calmodulin dependent protein kinase II beta)
- GRIA3 (glutamate ionotropic receptor AMPA type subunit 3)
- BRAF (B-Raf proto-oncogene, serine/threonine kinase)
- ADCY3 (adenylate cyclase 3)
- GRIN1 (glutamate ionotropic receptor NMDA type subunit 1)
- HRAS (HRas proto-oncogene, GTPase)
- GRIA2 (glutamate ionotropic receptor AMPA type subunit 2)
- ADCY1 (adenylate cyclase 1)
- GRIN2D (glutamate ionotropic receptor NMDA type subunit 2D)
- RAF1 (Raf-1 proto-oncogene, serine/threonine kinase)
- ACTN2 (actinin alpha 2)
- RASGRF2 (Ras protein specific guanine nucleotide releasing factor 2)
- GRIA4 (glutamate ionotropic receptor AMPA type subunit 4)
- CAMKK1 (calcium/calmodulin dependent protein kinase kinase 1)
- RASGRF1 (Ras protein specific guanine nucleotide releasing factor 1)
- GRIN2A (glutamate ionotropic receptor NMDA type subunit 2A)
- AKAP9 (A-kinase anchoring protein 9)
- CAMK4 (calcium/calmodulin dependent protein kinase IV)
- MAPK1 (mitogen-activated protein kinase 1)
- RPS6KA6 (ribosomal protein S6 kinase A6)
- CAMK2D (calcium/calmodulin dependent protein kinase II delta)
- RPS6KA3 (ribosomal protein S6 kinase A3)
- CALM1 (calmodulin 1)
- GRIN2C (glutamate ionotropic receptor NMDA type subunit 2C)
- ADCY8 (adenylate cyclase 8)
- RPS6KA1 (ribosomal protein S6 kinase A1)
- CAMK2A (calcium/calmodulin dependent protein kinase II alpha)
- NEFL (neurofilament light chain)
